Organism: Saccharomyces cerevisiae S288C
Source: Alliance of Genome Resources disease annotations
Evidence codes: ISS sequence or structural similarity

Associated genes (1):
- KIN28 (TFIIH complex serine/threonine-protein kinase subunit KIN28): implicated, ISS based on ACVR1C (Hsa) PMID:28542158

Further genes annotated to more specific terms (1):
FKH1

Disease: primary congenital glaucoma
A glaucoma that is characterized by damage to the optic nerves that reduces peripheral vision and leads to blindness, has material basis in mutation in the MYOC gene and appears before the age of 5 without other associated abnormalities.
Identifier: DOID:0050593
Parent terms: is a monogenic disease; is a physical disorder; is a glaucoma; is a Hereditary Eye Diseases
Child terms with annotated genes: buphthalmos (1); hydrophthalmos (1)
